Organism: Homo sapiens
Source: Enrichr library Jensen TISSUES
Set type: genes or proteins expressed in a tissue or cell type
Resource: http://tissues.jensenlab.org/

Genes (28):
- ANLN (anillin, actin binding protein)
- CCL4 (C-C motif chemokine ligand 4)
- CCL4L1 (C-C motif chemokine ligand 4 like 1)
- CCL5 (C-C motif chemokine ligand 5)
- CCR3 (C-C motif chemokine receptor 3)
- CCR5 (C-C motif chemokine receptor 5)
- CD4 (CD4 molecule)
- CD46 (CD46 molecule)
- CD8A (CD8 subunit alpha)
- CDK1 (cyclin dependent kinase 1)
- CSH1 (chorionic somatomammotropin hormone 1)
- CSH2 (chorionic somatomammotropin hormone 2)
- CXCR4 (C-X-C motif chemokine receptor 4)
- ENPEP (glutamyl aminopeptidase)
- ERVW-1 (endogenous retrovirus group W member 1, envelope)
- GPNMB (glycoprotein nmb)
- GPR15 (G protein-coupled receptor 15)
- GYPC (glycophorin C (Gerbich blood group))
- ITIH4 (inter-alpha-trypsin inhibitor heavy chain 4)
- LGALS1 (galectin 1)
- NECTIN4 (nectin cell adhesion molecule 4)
- PI3 (peptidase inhibitor 3)
- SCD5 (stearoyl-CoA desaturase 5)
- SERPINH1 (serpin family H member 1)
- SLAMF1 (signaling lymphocytic activation molecule family member 1)
- SNTG2 (syntrophin gamma 2)
- SYN3 (synapsin III)
- XK (X-linked Kx blood group antigen, Kell and VPS13A binding protein)

Gene set: Syncytium
